Set: MP_DECREASED_MUSCLE_WEIGHT
Species: Mus musculus
Database: MSigDB 2026.2.Mm, Mammalian Phenotype Ontology
Description: less than average muscle weight
Exact source: MP:0004232

Members (37):
Acta1 Barx2 Bckdk Bmal1 Chrne Col12a1 Col6a1 Col6a3 Dmd Dnm2 Efemp1 Fst Gars1 Hoxc10 Ighmbp2 Klhl31 Lepr Magel2 Mtm1 Mtor Myh3 Nmnat2 Nos1 Pax7 Plaat1
Plaat3 Ppargc1a Prmt7 R3hdml Rps6kb1 Ryr1 Slc6a6 Stim1 Tmem263 Trim32 Wfikkn1 Wfikkn2
